microRNA set: CYB561A3
Species: Homo sapiens
Database: miEAA, miRTarBase mature

microRNAs (25):
hsa-miR-7977, hsa-miR-937-5p, hsa-miR-103a-3p, hsa-miR-195-5p, hsa-miR-6515-3p, hsa-miR-197-3p, hsa-miR-15b-5p, hsa-miR-16-5p, hsa-miR-378a-5p, hsa-miR-5588-3p, hsa-miR-627-5p, hsa-miR-7-5p, hsa-miR-8081, hsa-miR-3649, hsa-miR-6131, hsa-miR-412-3p, hsa-miR-6837-3p, hsa-miR-4487, hsa-miR-4433b-3p, hsa-miR-6754-3p, hsa-miR-4267, hsa-miR-4726-3p, hsa-miR-711, hsa-miR-764, hsa-miR-15a-5p
